Organism: Homo sapiens
Source: Harmonizome dataset DisGeNET Gene-Disease Associations
Set type: disease
Association: gene-disease associations curated from genetic association studies
Measurement: genetic association by data aggregation from genome-wide association and other genetic association studies

Genes (43):
- PPP1R12C (protein phosphatase 1 regulatory subunit 12C)
- AKT1 (AKT serine/threonine kinase 1)
- FAS (Fas cell surface death receptor)
- PMS2 (PMS1 homolog 2, mismatch repair system component)
- MRC1 (mannose receptor C-type 1)
- IL2RG (interleukin 2 receptor subunit gamma)
- NOTCH1 (notch receptor 1)
- BMI1 (BMI1 proto-oncogene, polycomb ring finger)
- PIK3CB (phosphatidylinositol-4,5-bisphosphate 3-kinase catalytic subunit beta)
- PPP1R13B (protein phosphatase 1 regulatory subunit 13B)
- SLC6A6 (solute carrier family 6 member 6)
- TP53 (tumor protein p53)
- PIK3R1 (phosphoinositide-3-kinase regulatory subunit 1)
- RAF1 (Raf-1 proto-oncogene, serine/threonine kinase)
- BCR (BCR activator of RhoGEF and GTPase)
- RPL22 (ribosomal protein L22)
- BCL2 (BCL2 apoptosis regulator)
- SIRT1 (sirtuin 1)
- ARHGEF7 (Rho guanine nucleotide exchange factor 7)
- MALT1 (MALT1 paracaspase)
- MSH2 (mutS homolog 2)
- ABL1 (ABL proto-oncogene 1, non-receptor tyrosine kinase)
- HDAC1 (histone deacetylase 1)
- ATN1 (atrophin 1)
- PIK3CD (phosphatidylinositol-4,5-bisphosphate 3-kinase catalytic subunit delta)
- CD274 (CD274 molecule)
- TXN (thioredoxin)
- PIK3CG (phosphatidylinositol-4,5-bisphosphate 3-kinase catalytic subunit gamma)
- MMP9 (matrix metallopeptidase 9)
- PTEN (phosphatase and tensin homolog)
- NOG (noggin)
- EGR1 (early growth response 1)
- ATM (ATM serine/threonine kinase)
- SKP2 (S-phase kinase associated protein 2)
- ZHX2 (zinc fingers and homeoboxes 2)
- PIK3R2 (phosphoinositide-3-kinase regulatory subunit 2)
- CBFA2T2 (CBFA2/RUNX1 partner transcriptional co-repressor 2)
- MGMT (O-6-methylguanine-DNA methyltransferase)
- GATA3 (GATA binding protein 3)
- SETD4 (SET domain containing 4)
- DOT1L (DOT1 like histone lysine methyltransferase)
- PIK3CA (phosphatidylinositol-4,5-bisphosphate 3-kinase catalytic subunit alpha)
- MMP10 (matrix metallopeptidase 10)

Gene set: Thymic Lymphoma
Link: https://www.disgenet.org/browser/0/1/0/C1336745
